Organism: Homo sapiens
Source: ChEA3 tissue library, retina
Content: genes co-expressed with the factor in samples of this tissue

Co-expressed genes (300):
FSD1L, SENP6, HACE1, IGSF11, DOP1A, ZBTB34, TSLIG2, RSBN1L, ICA1L, GKAP1, HFM1, ZDHHC21, EPB41L5, CDK13, ZBTB44, MFSD8, RP11-213G2.3, AGO4, AC026348.1, ELF2, ZNF197, NEK4, HEATR5B, RAB28, SAXO6,
CASP8AP2, CEP44, MAP3K4, EML5, AKAP9, SCAF8, ZNF518A, ARMC2, TXNDC16, NAB1, TMEM67, MICU3, KDM5B, MLH3, PPM1A, GRK4, CCDC191, RSBN1, SP4, AHI1, KIF3A, KLHDC1, ACVR2A, AGGF1, C1QTNF3-AMACR,
PPP1R9A, PEX1, TRPC1, ANKRD26, CCDC66, AFTPH, SNHG33, MARCHF1, WDR17, GPHN, PGGT1B, ARHGAP12, SSX2IP, ZGRF1, AMY2B, TTC32, STRBP, PTAR1, GDAP1, UBR3, CAMSAP1, ARFGEF1, ABHD17B, ANKRD46, DPY19L2P2,
ZNF25, SBF2, PTPN13, CADM2, TTC33, CSPP1, ZFAND4, KIF27, CEP70, ZNF510, CEP295, RUFY3, PDIK1L, PIK3R4, TTLL7, MAP3K1, SLC1A2, FSTL5, SWT1, PPFIA2, GPBP1, BRAF, SPAG16, FAM184A, RNF170,
TTBK2, SETD2, CCSAP, CADM1, TMEM161B, FAM171B, PARGP1, VEZT, ZRANB1, PCF11, IMPG2, VPS36, FAM185BP, MYNN, RBSN, DPY19L1P1, USP45, TBCEL, ZNF780B, ARL6, TOP2B, RLF, RPS27P25, R3HCC1L, LCA5,
RALGAPA1, DENND5B, DDX6, SDHAP1, ACSL6, LRRIQ1, FGD4, RASAL2, AGTPBP1, DNAAF11, DYNC2H1, PTPN4, BIVM-ERCC5, ZBTB11, TBC1D12, MTMR9, EPHA3, OLFM3, CFAP91, KCTD7, PIKFYVE, RNGTT, CFAP46, DZIP3, TMEM244,
KLHL24, TNPO1, PCM1, FAM185A, ZNF876P, PRKD3, CLHC1, LRGUK, MAGI3, INTS10, REV1, CARF, FSBP, IFT88, GON4L, PRKRA, PIH1D2, EYS, CEP290, ANKAR, EPB41, CCDC181, PCDHAC1, AKT3, KBTBD3,
TMED8, BBIP1, TMEM232, CLASP2, PRKACB, BTBD8, ADCY1, SEC22A, HYCC2, ASH1L, UNC13B, RP11-849F2.7, KDM3B, DNAJB14, LRRC34, MPDZ, BLTP1, PMS2P3, MAP2, BDP1, THAP9, MATR3, UBL3, BTAF1, ID4,
LARP1B, ANKRD12, CCSER1, ATP2B1, THSD7B, IFT74, MTMR7, BRD10, JMY, WDR47, CPE, LRRC49, PIWIL4, ST7L, RANBP2, EML1, CATSPERT, MARK1, FAM8A1, RGS16, SFMBT2, WDR35, HCFC2, DGKD, DNHD1,
NKAPD1, STXBP5L, ZNF250, USPL1, EXOC6, SYT9, CNTN4, PPIG, CHD9, RP11-726G1.1, KIFAP3, CERKL, CWF19L2, TMCC1, ZUP1, GPM6B, TMEM74, DHTKD1, MATCAP2, KIF1B, RAD54B, C1QTNF3, TBL1XR1, AASDH, COP1,
TRAK1, PDCL, CNTRL, ALG10B, NOXRED1, MTURN, UFL1, REPS1, CC2D2A, ZDBF2, NT5C2, ZNF502, CASD1, LRRC8B, PARG, MIER3, TRIM36, RP11-206L10.8, SPDYE18, NAA35, TRPV1, KRIT1, PHF3, NPHP4, ATR,
ECEL1, JAK2, ZZZ3, DUSP26, MRPL50, PIK3CA, ZDHHC17, AC125232.1, RIC8B, DNAI7, DRC9, ZBTB6, TADA1, SLC12A6, ZMYM2, SLC8A1, ZMYM5, PCCA, LYST, DENND4C, PPM1L, ERCC6L2, NPAT, HOOK1, ZNF34

Transcription factor: ZNF514 (zinc finger protein 514)
